Gene list: Fetal and neonatal alloimmune thrombocytopenia
Species: Homo sapiens
Database: Enrichr library Rare Diseases GeneRIF Gene Lists
Set type: genes associated with a disease
Resource: https://www.ncbi.nlm.nih.gov/gene/about-generif

Genes (12):
- FCGR1A (Fc gamma receptor Ia)
- GP9 (glycoprotein IX platelet)
- HLA-B (major histocompatibility complex, class I, B)
- HLA-C (major histocompatibility complex, class I, C)
- HLA-DRB3 (major histocompatibility complex, class II, DR beta 3)
- HLA-DRB4 (major histocompatibility complex, class II, DR beta 4)
- ITGA2 (integrin subunit alpha 2)
- ITGA2B (integrin subunit alpha 2b)
- ITGAV (integrin subunit alpha V)
- ITGB2 (integrin subunit beta 2)
- ITGB3 (integrin subunit beta 3)
- KIR3DL1 (killer cell immunoglobulin like receptor, three Ig domains and long cytoplasmic tail 1)
